PFOCR Pathway Figure Associations 2023
Organism: Homo sapiens
Source: Harmonizome

## PMC3079783__F1
Leptin Signaling in Intestinal Epithelium Mediates Resistance to Enteric Infection by Entamoeba histolytica (Pathway Figure Optical Character Recognition, )
Genes: BAD, BAX, JAK2, SOCS3, STAT3

## PMC1197416__F6
Several signaling pathways converge to drive actin polarization (Pathway Figure Optical Character Recognition, )
Genes: CDC42, SIM1, SIM2

## PMC3141028__F4
13C Metabolic Flux Analysis Identifies an Unusual Route for Pyruvate Dissimilation in Mycobacteria which Requires Isocitrate Lyase and Carbon Dioxide Fixation (Pathway Figure Optical Character Recognition, )
Genes: ACE, CIT, ELL, MET, TYR

## PMC2764313__F1
Running on empty: how p53 controls INS/IGF signaling and affects lifespan (Pathway Figure Optical Character Recognition, )
Genes: IGF1, MTOR, PTEN

## PMC3141233__F7
A model for the role of FANCD2 in Ad replication-dependent recombination (Pathway Figure Optical Character Recognition, )
Genes: ATR, BLM, FANCD2

## PMC2872207__F3
Jak/STAT signaling pathway (Pathway Figure Optical Character Recognition, )
Genes: IL6, IL6R, LIF, LIFR

## PMC3064126__F6
PHEX, DMP1, matrix extracellular phosphoglycoprotein (MEPE), and ASARM peptides are proposed to dynamically regulate FGF23 expression in bone (Pathway Figure Optical Character Recognition, )
Genes: DMP1, FGF23, PHEX, VIT

## PMC2435603__F8
Potentiation of Nerve Growth Factor-Induced Neurite Outgrowth by Fluvoxamine: Role of Sigma-1 Receptors, IP3 Receptors and Cellular Signaling Pathways (Pathway Figure Optical Character Recognition, )
Genes: CDC42, GRB2, NGF, PDK1

## PMC3073693__F4
Molecular pathways in dystonia (Pathway Figure Optical Character Recognition, )
Genes: ATF6, THAP1, XBP1

## PMC3133232__F8
Schematic model of Nrf2 regulation by Keap1 (Pathway Figure Optical Character Recognition, )
Genes: CUL3, KEAP1, MAF, RBX1

## PMC2858906__F1
Main steps and key regulators in blood and lymphatic vasculature development (Pathway Figure Optical Character Recognition, )
Genes: ETV2, PROX1, SOX18

## PMC1939900__F6
Different signaling pathway mediated by A3(IV)NC1 (Pathway Figure Optical Character Recognition, )
Genes: EIF4E, MTOR, RELA

## PMC3240145__F2
Intrinsic and extrinsic pathways of apoptosis (Pathway Figure Optical Character Recognition, )
Genes: BAX, BID, DIABLO, FADD

## PMC3130335__S1
MicroRNA-7 targets IGF1R (insulin-like growth factor 1 receptor) in tongue squamous cell carcinoma cells (Pathway Figure Optical Character Recognition, )
Genes: EGFR, IGF1R, IRS1, IRS2, RAF1

## PMC3091116__F5
Protein factors and signaling pathways involved in photosynthetic redox control of plastid transcription (Pathway Figure Optical Character Recognition, )
Genes: CSK, PC, RPS14

## PMC2902905__F1
Sub-Cellular and Signaling Mechanisms Underlying Polar PIN Localization.A model of regulators and pathways contributing to polar PIN localization in roots is proposed based on results discussed in this review (Pathway Figure Optical Character Recognition, )
Genes: GNL1, PIN1, SNX1, VPS29

## PMC3247963__F7
Model illustrating that early and late ISGs induction is regulated by multiple STAT1 posttranslational modifications (Pathway Figure Optical Character Recognition, )
Genes: IFNAR1, IFNAR2, STAT2, TYK2

## PMC1526546__F1
Innate model of lupus pathogenesis: central role of TLR-activated MZ-B cells and pDCs (Pathway Figure Optical Character Recognition, )
Genes: CD28, CD40, CD86, PDC, TLR9

## PMC3248179__F2
Evi1 forms a bridge between the epigenetic machinery and signaling pathways (Pathway Figure Optical Character Recognition, )
Genes: MTOR, PDK2, PTEN, RHEB, TSC2

## PMC2361115__F1
Cytoplasmic/traditional and nuclear modes of the EGFR signalling pathway (Pathway Figure Optical Character Recognition, )
Genes: E2F1, EGF, EGFR, STAT3

## PMC2788597__F3
Metabolic pathway of pitavastatin (Pathway Figure Optical Character Recognition, )
Genes: CYP2C9, CYP2D6, CYP3A4, UGT2B7

## PMC2607114__F1
TFPI anti-coagulant and anti-inflammatory activities (Pathway Figure Optical Character Recognition, )
Genes: CAST, LYN, SRC, TF, TFPI

## PMC3185810__F2
Alteration of the IFN-I signaling pathway by HTLV-1 (Pathway Figure Optical Character Recognition, )
Genes: IFNAR1, IFNAR2, JAK1, STAT2, TYK2

## PMC101920__F1
Late steps of AdoCbl biosynthesis in S (Pathway Figure Optical Character Recognition, )
Genes: ADO, APP, ME2

## PMC3230307__F1
Autophagy regulation (Pathway Figure Optical Character Recognition, )
Genes: MLST8, MTOR, PTEN, RHEB, TSC1, TSC2

## PMC2966480__F4
E3 ubiquitin ligase activities of KEAP1 and AHR (Pathway Figure Optical Character Recognition, )
Genes: AHR, AR, ARNT, CUL3, KEAP1, RBX1

## PMC2877959__F3
Uric acid transport and disease (Pathway Figure Optical Character Recognition, )
Genes: ABCG2, MAP4, OAT

## PMC1974887__F1
Endogenous Synthesis of Coenzyme Q in Eukaryotes (Pathway Figure Optical Character Recognition, )
Genes: COQ2, COQ3, COQ5, COQ6, COQ7

## PMC2293084__F8
PARP-1 in NFAT signaling pathway (Pathway Figure Optical Character Recognition, )
Genes: NFATC4, PARG, SRR

## PMC1828071__F3
Diagrammatic representation of insulin on growth factor signaling through the Ras-Raf, MEK-ERK signaling pathway with downstream effects on gene transcription through ERK translocation (Pathway Figure Optical Character Recognition, )
Genes: CRK, GRB10, GRB2

